# abnormal interferon-gamma secretion

Organism: Mus musculus (genes given as human orthologs)
Source: Harmonizome dataset MPO Gene-Phenotype Associations
Set type: phenotype
Association: gene-phenotype associations from phenotyping studies of knockout mice
Measurement: association by various assays depending on phenotype

anomaly in the production or release of the major interferon produced by mitogenically or antigenically stimulated lymphocytes that is involved in immunoregulation (Mammalian Phenotype Ontology, MP_0008559)

Genes (218):
AHNAK, AIM2, APOE, B3GNT6, BCL3, BHLHE41, BIRC2, BIRC3, BTLA, CACNB3, CACNB4, CADM1, CARD11, CARMIL2, CASP12, CCL13, CCL5, CCR1, CCR2, CCR4, CCR5, CCR6, CD19, CD1D, CD247,
CD274, CD276, CD28, CD69, CD7, CD74, CD86, CLEC4D, CLEC4E, CLEC4F, CLEC6A, CLNK, COMT, CRTAM, CTLA4, CXCL10, CXCL16, DHX58, DMD, DTX1, DUSP10, DUSP4, E2F1, EBI3, EFS,
ERAP1, FADS1, FCER1G, FGR, FLG, FLT3, FOXN1, FPR2, FYN, G6PC2, GADD45B, GADD45G, GATA3, GIMAP1-GIMAP5, GNAI2, GPR15, GPR34, HAVCR2, HCST, HIF1A, HLA-DMA, HLA-G, HRH1, HSP90AA1, ICOS,
ICOSLG, IDO1, IDO2, IFNAR1, IFNAR2, IFNB1, IFNG, IFNGR1, IL10, IL10RB, IL12B, IL12RB1, IL13, IL13RA2, IL15, IL17A, IL17C, IL18, IL18R1, IL1B, IL20RB, IL21R, IL23A, IL27, IL27RA,
IL2RG, IL34, IL4, IL5, IL6, IL6ST, IRF1, IRF8, ITGAX, ITGB2, ITK, JAK3, KLRK1, LAT, LAT2, LCP2, LGALS1, LIG4, LTA, MAP3K4, MAP4K3, MAPK14, MAPKAPK2, MARCO, MARK2,
MBP, MEFV, MIR155, MMP1, MMP9, MST1R, MUC2, MYD88, NFATC1, NFATC2, NFATC2IP, NFIL3, NFKBID, NLRP10, NLRP3, NME2, NOS2, NPY1R, ORAI1, PDCD1LG2, PDLIM2, PECAM1, PIGR, PIK3CG, PILRB,
PLA2G4A, PLCG2, POU2AF1, PPARG, PPP3CA, PRF1, PRKCQ, PRKD2, PTGER1, PTGER4, PTPN2, PYCARD, RCAN1, RETNLB, RFTN1, RHBDD3, RIPK2, RNF128, RNF19B, RSAD2, SASH3, SH2D1A, SH2D1B, SH2D2A, SIT1,
SKAP1, SOCS2, SPP1, SSTR4, STAT1, STAT4, STAT6, STK17B, STK4, STX11, TBX21, TESPA1, TGFB1, THBS1, TIMD4, TIPE2, TLR9, TNF, TNFRSF13C, TNFRSF14, TNFRSF1B, TNFRSF21, TNFRSF9, TNFSF10, TNFSF11,
TNFSF12, TNFSF13, TNFSF14, TNFSF4, TRIM27, TRPM2, TSC22D3, TSLP, TYK2, TYROBP, USP18, USP25, VAV1, VIPR2, VTCN1, XCR1, ZBTB7B, ZC3H12A

Link: http://www.informatics.jax.org/searches/Phat.cgi?id=MP:0008559
